# KNS-42

Organism: Homo sapiens
Source: Harmonizome dataset Sanger Dependency Map Cancer Cell Line Proteomics
Set type: cell line
Association: gene-cell line associations by differential expression of genes across cell lines
Measurement: protein expression by mass spectrometry

Higher abundance (99):
- DNAJB11 (DnaJ heat shock protein family (Hsp40) member B11)
- YIPF6 (Yip1 domain family member 6)
- IVD (isovaleryl-CoA dehydrogenase)
- NHERF1 (NHERF family PDZ scaffold protein 1)
- AASS (aminoadipate-semialdehyde synthase)
- PRCP (prolylcarboxypeptidase)
- PTPRS (protein tyrosine phosphatase receptor type S)
- PALS2 (protein associated with LIN7 2, MAGUK p55 family member)
- SCUBE1 (signal peptide, CUB domain and EGF like domain containing 1)
- CNNM3 (cyclin and CBS domain divalent metal cation transport mediator 3)
- CAPN5 (calpain 5)
- USE1 (unconventional SNARE in the ER 1)
- PTGFRN (prostaglandin F2 receptor inhibitor)
- XPR1 (xenotropic and polytropic retrovirus receptor 1)
- CLU (clusterin)
- CHST14 (carbohydrate sulfotransferase 14)
- WFS1 (wolframin ER transmembrane glycoprotein)
- CDK5RAP3 (CDK5 regulatory subunit associated protein 3)
- GFAP (glial fibrillary acidic protein)
- HSDL2 (hydroxysteroid dehydrogenase like 2)
- ACOX1 (acyl-CoA oxidase 1)
- SCAMP4 (secretory carrier membrane protein 4)
- SACK1F (scaffolding CK1 anchoring protein F)
- ACAD8 (acyl-CoA dehydrogenase family member 8)
- KRT73 (keratin 73)
- UFL1 (UFM1 specific ligase 1)
- GANAB (glucosidase II alpha subunit)
- BAD (BCL2 associated agonist of cell death)
- RCN2 (reticulocalbin 2)
- DDRGK1 (DDRGK domain containing 1)
- FKBP8 (FKBP prolyl isomerase 8)
- GNAQ (G protein subunit alpha q)
- KIDINS220 (kinase D interacting substrate 220)
- LCLAT1 (lysocardiolipin acyltransferase 1)
- RTN3 (reticulon 3)
- CD109 (CD109 molecule)
- SLC25A29 (solute carrier family 25 member 29)
- SUGP2 (SURP and G-patch domain containing 2)
- PLXND1 (plexin D1)
- TMEM259 (transmembrane protein 259)
- MXRA7 (matrix remodeling associated 7)
- GLA (galactosidase alpha)
- BSG (basigin (Ok blood group))
- RNF185 (ring finger protein 185)
- SDF2 (stromal cell derived factor 2)
- ALDH3A2 (aldehyde dehydrogenase 3 family member A2)
- IDH3G (isocitrate dehydrogenase (NAD(+)) 3 non-catalytic subunit gamma)
- GGH (gamma-glutamyl hydrolase)
- PPIB (peptidylprolyl isomerase B)
- LOC442389
- MINPP1 (multiple inositol-polyphosphate phosphatase 1)
- TP53BP1 (tumor protein p53 binding protein 1)
- TTC9C (tetratricopeptide repeat domain 9C)
- RAB11FIP1 (RAB11 family interacting protein 1)
- SDF2L1 (stromal cell derived factor 2 like 1)
- ENPP4 (ectonucleotide pyrophosphatase/phosphodiesterase 4)
- MAOB (monoamine oxidase B)
- UBXN4 (UBX domain protein 4)
- BCKDHA (branched chain keto acid dehydrogenase E1 subunit alpha)
- DAG1 (dystroglycan 1)
- PRKAR2A (protein kinase cAMP-dependent type II regulatory subunit alpha)
- RAB23 (RAB23, member RAS oncogene family)
- ARL6IP5 (ARF like GTPase 6 interacting protein 5)
- HYOU1 (hypoxia up-regulated 1)
- TBCE (tubulin folding cofactor E)
- ENGASE (endo-beta-N-acetylglucosaminidase)
- NDUFAF7 (NADH:ubiquinone oxidoreductase complex assembly factor 7)
- IMMT (inner membrane mitochondrial protein)
- PPM1B (protein phosphatase, Mg2+/Mn2+ dependent 1B)
- PDIA3 (protein disulfide isomerase family A member 3)
- GNB2 (G protein subunit beta 2)
- UGGT1 (UDP-glucose glycoprotein glucosyltransferase 1)
- CNPY4 (canopy FGF signaling regulator 4)
- TMEM43 (transmembrane protein 43)
- EPDR1 (ependymin related 1)
- CNP (2',3'-cyclic nucleotide 3' phosphodiesterase)
- SLC16A1 (solute carrier family 16 member 1)
- EFL1 (elongation factor like GTPase 1)
- BCKDHB (branched chain keto acid dehydrogenase E1 subunit beta)
- PODXL (podocalyxin like)
- SCPEP1 (serine carboxypeptidase 1)
- AK3 (adenylate kinase 3)
- PPT1 (palmitoyl-protein thioesterase 1)
- S100A9 (S100 calcium binding protein A9)
- ALDH1A1 (aldehyde dehydrogenase 1 family member A1)
- NADK2 (NAD kinase 2, mitochondrial)
- MRC2 (mannose receptor C-type 2)
- SLC6A6 (solute carrier family 6 member 6)
- PIPOX (pipecolic acid and sarcosine oxidase)
- NHERF2 (NHERF family PDZ scaffold protein 2)
- SORT1 (sortilin 1)
- STX10 (syntaxin 10)
- PGRMC1 (progesterone receptor membrane component 1)
- LOC105371212
- SIAE (sialic acid acetylesterase)
- PDIA6 (protein disulfide isomerase family A member 6)
- RMDN3 (regulator of microtubule dynamics 3)
- ENDOD1 (endonuclease domain containing 1)
- HTRA1 (HtrA serine peptidase 1)

Lower abundance (98):
ACAP2 AHSA1 APIP ARFGAP3 ARFRP1 ARIH1 ARPP19 ATAD3B AVL9 BAG4 BPIFB2 BTAF1 C19orf53 CAAP1 CCNB1 CLINT1 CNTRL DCTD DCUN1D5 DFFA DHX34 DRAP1 DUS1L ENOPH1 F11R
FAM76B FARP2 FERMT3 FOSL1 GPKOW HARS2 HMGN1 HSP90AA1 HSPA4 HYPK IFI35 IKBKG ILK ILKAP KCMF1 KIF2A KLHL40 LOC105375484 LOC105375686 LOXL3 LRIF1 LRRC37A5P METAP1 MTHFD2 MYPN
NFATC2IP NISCH NSMCE1 NUDCD1 NUDT16 NUDT3 NYAP1 OGFR OSBPL9 PAICS PAPSS1 PCYT1A PFDN5 PKMYT1 PLEKHA4 PNISR PPP2R5D PRKCI PVOP2 RAB3IP RPF1 SAMD4B SEC24C SEMA7A SH3GLB2
SIX4 SLBP SLC9D1 SMS SNRPC SRP72 SSRP1 SUPT16H SUPT7L SYAP1 TARBP1 TAX1BP1 THNSL1 TRAPPC4 TRMT6 TSSC4 UAP1L1 UBE2A UBXN2A USO1 VIS1 XIAP XPNPEP3

Link: https://cellmodelpassports.sanger.ac.uk/passports/SIDM00607
